# methylglyoxal biosynthetic process

Organism: Sus scrofa
Source: Gene Ontology annotations
Aspect: biological process
Evidence codes: ISS sequence or structural similarity

The chemical reactions and pathways resulting in the formation of methylglyoxal, CH3-CO-CHO, the aldehyde of pyruvic acid.

Genes annotated directly (1):
- TPI1 (triosephosphate isomerase 1): involved in, ISS

Identifier: GO:0019242
Synonyms: methylglyoxal anabolism; methylglyoxal biosynthesis; methylglyoxal formation; methylglyoxal synthesis
Parent terms: is a methylglyoxal metabolic process; is a ketone biosynthetic process; is a aldehyde biosynthetic process
